Organism: Homo sapiens
Source: Probes & Drugs

Targets (9):
- LEF: biochemical pActivity 4.9
- CHRM1 (cholinergic receptor muscarinic 1): agonist; biochemical pActivity 5.4
- CHRM3 (cholinergic receptor muscarinic 3): agonist; biochemical pActivity 5.7
- CHRM5 (cholinergic receptor muscarinic 5): agonist; biochemical pActivity 5.5
- MEN1 (menin 1): biochemical pActivity 4.4
- CHRM4 (cholinergic receptor muscarinic 4): agonist; biochemical pActivity 5.4
- CHRM2 (cholinergic receptor muscarinic 2): agonist; biochemical pActivity 6.3; cellular pActivity 6.21
- KMT2A (lysine methyltransferase 2A): biochemical pActivity 4.4
- CYP2D6 (cytochrome P450 family 2 subfamily D member 6 (gene/pseudogene)): biochemical pActivity 4.8

Compound: (S)-ACECLIDINE
